type II interferon signaling pathway
Rattus norvegicus, Rat Genome Database Pathway Ontology annotations

Type II interferon, of which there is only one in humans, binds to distinct receptors that activate the Jak-Stat signaling pathway. It is known as interferon gamma signaling.

Identifier: PW:0000896
Parent terms: is a interferon mediated signaling pathway
Evidence codes: ISO sequence orthology

Genes annotated directly: ISO from PID (42):
- Stat1 (signal transducer and activator of transcription 1)
- Ptges2 (prostaglandin E synthase 2)
- Crebbp (CREB binding lysine acetyltransferase)
- Akt1 (AKT serine/threonine kinase 1)
- Calm1 (calmodulin 1)
- Ifng (interferon gamma)
- Map2k1 (mitogen activated protein kinase kinase 1)
- Mapk3 (mitogen activated protein kinase 3)
- Dapk1 (death associated protein kinase 1)
- Il1b (interleukin 1 beta)
- Jak1 (Janus kinase 1)
- Casp1 (caspase 1)
- Camk2d (calcium/calmodulin-dependent protein kinase II delta)
- Jak2 (Janus kinase 2)
- Pias4 (protein inhibitor of activated STAT, 4)
- Camk2b (calcium/calmodulin-dependent protein kinase II beta)
- Mapk1 (mitogen activated protein kinase 1)
- Prkcd (protein kinase C, delta)
- Cbl (Cbl proto-oncogene)
- Rapgef1 (Rap guanine nucleotide exchange factor 1)
- Irf1 (interferon regulatory factor 1)
- Mtor (mechanistic target of rapamycin kinase)
- Calm2 (calmodulin 2)
- Smad7 (SMAD family member 7)
- Pik3ca (phosphatidylinositol-4,5-bisphosphate 3-kinase, catalytic subunit alpha)
- Cebpb (CCAAT/enhancer binding protein beta)
- Calm3 (calmodulin 3)
- Crkl (CRK like proto-oncogene, adaptor protein)
- Ifngr1 (interferon gamma receptor 1)
- Socs1 (suppressor of cytokine signaling 1)
- Rap1b (RAP1B, member of RAS oncogene family)
- Pik3r1 (phosphoinositide-3-kinase regulatory subunit 1)
- Rap1a (RAP1A, member of RAS oncogene family)
- Ep300 (EP300 lysine acetyltransferase)
- Map3k1 (mitogen-activated protein kinase kinase kinase 1)
- Camk2g (calcium/calmodulin-dependent protein kinase II gamma)
- Camk2a (calcium/calmodulin-dependent protein kinase II alpha)
- Ptpn11 (protein tyrosine phosphatase, non-receptor type 11)
- Map3k11 (mitogen-activated protein kinase kinase kinase 11)
- Irf9 (interferon regulatory factor 9)
- Stat3 (signal transducer and activator of transcription 3)
- Pias1 (protein inhibitor of activated STAT, 1)
